# alpha-amylase activity

Organism: Caenorhabditis elegans
Source: Gene Ontology annotations
Aspect: molecular function
Evidence codes: IBA biological aspect of ancestor; IEA electronic annotation

Catalysis of the endohydrolysis of (1->4)-alpha-D-glucosidic linkages in polysaccharides containing three or more alpha-(1->4)-linked D-glucose units.

Genes annotated directly (1):
- C50B6.7 (Alpha-amylase): enables, IEA; IBA

Identifier: GO:0004556
Parent terms: is a amylase activity
